Transcription factor: ZNF808 (zinc finger protein 808)
Species: Homo sapiens
Database: ChEA3 tissue library, upper GI
Content: genes co-expressed with the factor in samples of this tissue

Co-expressed genes (300):
SPDYE5, FBP2, H2BC10, SMG1P6, NUTM2B, OR2A7, DEFB109A, ANKRD2, RSU1P3, RAB27B, H3-7, ACKR5, AP000304.12, RP11-686G8.1, NUTM2A, TAOK1, PDXDC1, CSNK1A1, CPEB2, CSPG4P11, H2BC17, C1QTNF3-AMACR, ENPP7P1, HAPSTR1, RP11-1280N14.3,
HMCN2, OR2C3, ANG, AC092835.2, RP4-777O23.3, PARG, UHRF2P1, ARHGEF25, AP000925.2, AC068279.3, C14orf180, H3C15, H3C14, MUC22, LGALS9B, H2BC13, BEND3P3, MYH7, MALL, RP11-295P9.13, MYH2, TTN, VXN, RP11-50E11.2, RP11-23J9.7,
PDPK2P, ACTG1P10, KRT18P7, KRT18P34, RBBP4P2, YTHDF3, CTC-471F3.5, C20orf204, RP11-611O2.3, LRRC37A15P, KRT18P60, TRIM17, DNM1P51, BP-21264C1.1, BMS1P2, IGHG4, RP11-551L14.8, HNRNPU, MRPL35P3, FDPSP7, KRT8P46, RP11-475I24.9, RP11-522B15.6, CTC-250P20.2, GLYCTK,
MYOM3, UBE2L2, TBC1D3B, HSD3BP5, PRR13P1, PRSS51, XIRP1, ZNF518A, CTD-2313N18.7, RP11-100G15.12, LDHAL6B, SYT14P1, EHBP1, RPS9P1, SMPDL3B, ORM1, SPDYE2B, RP11-403F21.4, FMO2, ALDH3B2, ZNF710, RP11-119D9.4, TBC1D14, CACNA1S, ADH1A,
MYBPC1, GCSHP3, SERTM2, FGL1, RP5-1173I20.1, C8B, ADAM20P1, FGF11, FAM25BP, ADGRE1, AC004381.8, RNY4P13, DDIT4L, SMG1P1, ANKRD20A17P, LAP3, RP11-322E11.6, AL365273.1, CSPG4P13, SYNM, HMGN2P28, RP11-495P10.10, SPDYE18, AC007228.8, NT5C1B,
GOLM2, ZNF705EP, HNRNPA1P7, IGHGP, HCG22, PKD1L3, OR5BK1P, RAB40A, NUMA1, PDZK1P1, CLCA3P, NEURL4, ZP3RP, ST3GAL1P1, SIGLEC6, CTD-2547E10.6, BMS1P3, RP11-274B21.13, LMOD1, PCBP2P1, RP11-236F9.2, CYP19A1, IGKV3OR2-268, RP11-885B4.2, RP11-123K3.4,
IGKJ1, RP11-303G3.6, LMO7, AGAP13P, PGBD4P3, HPD, UBE2L4, AC093724.2, GPR79P, PRICKLE2, IGKJ2, GAPDHS, MRPS6P2, IGKJ4, SFTA3, RP11-84A14.6, RP11-274B21.2, AP005242.1, MED28P7, TUBA3D, STRIP1, TMSB4XP6, TRGV2, RP11-69H7.2, AC096579.13,
OR8T1P, TSSK1B, RPL23AP1, UMOD, SNX18P26, CH17-478G19.2, RP11-403P17.5, AC010642.2, RP11-55J15.2, BMS1P21, H2BC3, RP11-141C7.5, AC027682.1, RP11-508N22.9, BMS1P7, CYP4F25P, DPPA2P4, ZBTB32, FAM25G, RP11-369J21.13, EIF4BP2, ADAM21, POLDIP2, RP11-403I13.9, KRTAP5-2,
SIGLEC22P, AQP2, LDC1P, ENPP7P4, XXBAC-BPG181B23.6, CDRT15, ANTXRLP1, AP002884.2, PPP1R2P1, CTD-2285G11.1, ACOT6, ZNF729, HHATL, AC007272.3, SAA4, CLDN34, ZBTB45P1, AF011889.5, SAA2-SAA4, ZNF839P1, RP3-465N24.5, TRGV4, AC018804.6, RP11-23J9.6, RP11-1036E20.7,
CYP4A26P, GOLGA8M, IMPA1P1, CALML3, FAM25A, RP3-511B24.5, RP11-848G14.2, FAM91A3P, RP11-1221G12.2, NUP210P3, RP11-73B2.6, AL450992.6, RP11-690I21.3, WHR1B, ANKRD18CP, RP11-403I13.4, RP11-119F19.4, RP11-392E22.5, TRGV1, TRBV27, TUBA3E, RP13-210D15.9, SPTLC1P1, XXBAC-BPG32J3.20, BP-2171C21.2,
MT1DP, DEFB109B, AC131097.4, FAM238A, RBMY2BP, AC003958.1, KRT41P, RP11-15B24.3, NBPF5P, KRT8P47, AC010547.9, OR7E28P, RP11-58C22.1, BPIFB9P, OR6E1P, OR52V1P, TSSK2, IFITM4P, C3orf80, C3orf85, CCDC150P1, RP11-193F5.4, C5orf67, RP11-330M2.4, SMG1,
AF001550.9, CPSF1P1, ZNF410, DPYS, PARP4P3, ENPP7P2, ANTXRL, GS1-114I9.3, AC007389.1, RP11-702H23.2, AC114737.3, RAB40AL, CASP8AP2, GRIFIN, RP11-262H14.11, OOSP1, MAL2, RP11-645C24.4, VWFP1, IGKV1D-33, LGALS9C, UOX, RP11-1223D19.2, RP11-346J10.2, RP11-157L3.6
